condensed nuclear chromosome centromeric region
Homo sapiens, miEAA, miRPathDB GO Cellular component mature

microRNAs (1):
hsa-let-7b-5p
